# photoreceptor cell R7 of yellow ommatidium

Organism: Drosophila melanogaster
Source: Alliance of Genome Resources curated wild-type expression

Photoreceptor cell R7 that is part of a yellow ommatidium and expresses Rhodopsin 4 (Wernet and Desplan, 2004). It outputs to transmedullary neuron Tm5a (Gao et al., 2008; Karuppudurai et al., 2014) and to Dm8 neurons in medulla layer M6 (Gao et al., 2008; Sancer et al., 2019). It receives synaptic input from photoreceptor cell R8 of the same column (Takemura et al., 2008; Takemura et al., 2015), mostly in M3 (Takemura et al., 2008).

Genes expressed here (5):
- dve (defective proventriculus): (adult stage, immunohistochemistry) PMID:21663797
- Rh3 (Rhodopsin 3): (adult stage, immunohistochemistry) PMID:18433293
- ss (spineless): (pharate adult stage P12, immunohistochemistry) PMID:24503853; (pharate adult stage P11(ii), immunohistochemistry) PMID:24503853; 15 more
- Rh4 (Rhodopsin 4): (pharate adult stage P14, immunohistochemistry) PMID:24503853; (pharate adult stage P9, immunohistochemistry) PMID:24503853; 17 more
- dpr11 (defective proboscis extension response 11): (pharate adult stage P13, in situ reporter) PMID:26687361

Identifier: FBbt:02000005
Synonyms: R7y; yR7
Parent terms: is a photoreceptor cell R7; part of yellow ommatidium
